UDP-N-acetylglucosamine 2-epimerase activity
Rattus norvegicus, Gene Ontology annotations

Catalysis of the reaction: UDP-N-acetyl-D-glucosamine = UDP-N-acetyl-D-mannosamine.

Identifier: GO:0008761
Parent terms: is a racemase and epimerase activity, acting on carbohydrates and derivatives
Aspect: molecular function
Evidence codes: IBA biological aspect of ancestor; IDA direct assay; IEA electronic annotation; ISO sequence orthology

Genes annotated directly (1):
- Gne (glucosamine (UDP-N-acetyl)-2-epimerase/N-acetylmannosamine kinase): enables, IDA PMID:10334995; IDA PMID:10497249; IDA PMID:9305887; IDA PMID:9305888; 3 more
